Organism: Homo sapiens
Source: ChEA3 tissue library, skin
Content: genes co-expressed with the factor in samples of this tissue

Co-expressed genes (299):
UBR4, USP24, ZNF609, HUWE1, RALGAPB, ACACA, PDS5A, UBR5, PRKDC, SETD5, DCAF1, URB1, CNOT1, TASOR2, ICE1, NR2C2, UBXN7, USP32, AHCTF1, HEATR1, BMS1P22, TRRAP, RP11-488L18.4, KMT2A, VWA8,
NSD1, AFF4, TRIP12, ZXDC, CELF1, AVL9, CHD8, UGGT1, RBM12, EYA4, RNF169, TAS2R3, WASH5P, DGKH, CDK12, FMNL2, TANC2, SMG1, DOCK4, PCNX1, NUFIP2, PRRC2C, RPS6KA3, UHRF2, BOD1L1,
LRBA, USP34, ECPAS, ZNF655, SPEN, ZBTB5, SCAF8, SP1, ATP2A2, CHD4, NFRKB, BIRC6, MYSM1, DNHD1, CHRM3, NF1, TPR, DDX17, OTUD4, PHF3, RP11-848G14.5, MCL1, GPSM2, NUTM2D, CHD6,
ASH1L, PDPR, GTF2I, STAG3, RBM33, RP11-124L9.2, FAR2P4, NOTCH2NLA, FNTA, SMCR8, KMT2C, SF3B3, WDR27, DUXAP9, NUTM2G, SLFNL1, RLIM, NCKAP1, RC3H2, DHX15, PHB1P13, FAM186B, POU2F1, RP11-188C12.2, DYNC1H1,
PHKA2, ZNF207, TCF20, ADAM17, AC002075.3, EP300, OGT, TUBB8P1, PES1P1, QSER1, PIP5K1A, BTAF1, ZMYND8, BICD1, AC087499.9, WWP2, NBPF5P, EIF4G2, MMP16, PDCD11, FAR2P2, XPO1, RBM15, PRDM4, PCDHA8,
ATR, AKAP8P1, MTOR, CPAP, NKTR, SNX18P3, SMG1P5, NRIP1, PPFIBP1, MYH13, TBC1D8, SLC4A7, KLC1, TICRR, RYR2, CEP192, STRN, PCDHA3, EPB41, TAOK1, KNTC1, SLC16A6P1, MZF1, GATAD2B, INTS3,
OR6L2P, HTT, PRPF8, CLASP1, CTD-2269E23.3, RP11-299H22.3, HIPK2, IGF1R, NF1P10, KIF2A, JMJD1C, OR8D1, NIPBL, RP11-335E8.1, OR52D1, OR51I2, RP11-601H16.1, KDM4C, ALK, BRD9, OR10D3, SUCLA2P2, KTN1, AL589743.1, BAZ2A,
SYTL5, OR51Q1, EIF3FP1, OR51I1, TMEM131, OR8D2, RIC1, MYH4, GS1-600G8.4, ATXN3L, HECTD4, SECISBP2, OR51M1, FUBP1, POTEE, OR51B8P, RP11-328P23.2, URI1, ANKRD17, MED15P1, METTL21AP1, SMG1P1, RP11-536C10.10, OR51B6, ANKHD1,
TNRC6A, NFYAP1, POLR1A, MED15P7, LRP8, NUP214, AC073091.2, LARS1, THADA, POTEI, TUT4, ANAPC1, CCDC144NL, OR8B8, AC104389.31, POTEF, ZNF638, ZNF300, PAN2, SPATA31C2, BPTF, ZFYVE9, RP11-467M13.3, OR51J1, SMARCC1,
MYH1, AC009310.1, MTAP, OR8G3, KDM3A, OR8G2P, SRSF1P1, PIK3C2A, OR51B3P, RP13-492C18.2, SLC36A1, ARHGAP35, CBL, RGPD2, SRRM2, CHD2, BAGE2, SCAF4, ATXN1L, XPO5, SNRNP200, TAS2R6P, VPS13A, SOX5, PPP3R1,
EWSR1, RP11-275A14.1, PIK3R4, OR51B2, OR8B4, PCDHA11, NSUN5P1, RP11-42L13.3, TBX10, POTEG, RP11-493G17.4, CTD-2269E23.2, SLC6A10P, PMPCAP1, ARID1A, OR8X1P, SPG11, AGFG1, WAPL, RFX7, TAS2R43, VENTXP3, DPY19L3, SYNCRIP, FOXR2,
RP11-378I6.2, DDX11, RHPN1, MACF1, KLHL11, RP11-797H7.1, UBQLN1, MTREX, PCDHA7, TPTE, AC003989.4, SLC5A3, STX16-NPEPL1, NUP153, RBM28, PCDHA2, MED14, SFSWAP, TNPO2, PHF2P2, LRPPRC, RFWD3, TP53TG5, LATS1

Transcription factor: FOXJ3 (forkhead box J3)
